Organism: Mus musculus
Source: miEAA, miRTarBase mature

microRNAs (1):
- mmu-miR-1264-3p

microRNA set: Marcks
